Gene list: TG(18:0/22:5(4Z,7Z,10Z,13Z,16Z)/22:4(7Z,10Z,13Z,16Z))
Species: Homo sapiens
Database: Harmonizome dataset HMDB Metabolites of Enzymes
Link: http://www.hmdb.ca/metabolites/HMDB45280
Set type: metabolite
Association: protein-metabolite associations by manual literature curation
Measurement: association by literature curation

Genes (34):
- APOA1 (apolipoprotein A1)
- APOA4 (apolipoprotein A4)
- APOA5 (apolipoprotein A5)
- APOB (apolipoprotein B)
- APOC3 (apolipoprotein C3)
- APOE (apolipoprotein E)
- CD36 (CD36 molecule (CD36 blood group))
- CEL (carboxyl ester lipase)
- CES1 (carboxylesterase 1)
- CETP (cholesteryl ester transfer protein)
- CPT1A (carnitine palmitoyltransferase 1A)
- CPT1B (carnitine palmitoyltransferase 1B)
- CPT2 (carnitine palmitoyltransferase 2)
- DGAT1 (diacylglycerol O-acyltransferase 1)
- DGAT2 (diacylglycerol O-acyltransferase 2)
- LIPA (lipase A, lysosomal acid type)
- LIPC (lipase C, hepatic type)
- LIPE (lipase E, hormone sensitive type)
- LIPF (lipase F, gastric type)
- LIPG (lipase G, endothelial type)
- LPL (lipoprotein lipase)
- MGLL (monoglyceride lipase)
- MOGAT1 (monoacylglycerol O-acyltransferase 1)
- MOGAT2 (monoacylglycerol O-acyltransferase 2)
- MOGAT3 (monoacylglycerol O-acyltransferase 3)
- MTTP (microsomal triglyceride transfer protein)
- P4HB (prolyl 4-hydroxylase subunit beta)
- PLB1 (phospholipase B1)
- PNLIP (pancreatic lipase)
- PNLIPRP1 (pancreatic lipase related protein 1)
- PNLIPRP2 (pancreatic lipase related protein 2 (gene/pseudogene))
- PNPLA3 (patatin like domain 3, 1-acylglycerol-3-phosphate O-acyltransferase)
- PNPLA4 (patatin like domain 4, phospholipase and triacylglycerol lipase)
- SLC27A1 (solute carrier family 27 member 1)
